Organism: Homo sapiens
Source: DisGeNET, curated associations
Class: Disease or Syndrome

Associated genes (5):
- ACE (angiotensin I converting enzyme): score 0.36; CTD; 1 papers
- MMP3 (matrix metallopeptidase 3): score 0.32; CTD; 1 papers
- TNF (tumor necrosis factor): score 0.31; CTD; 1 papers
- MTHFR (methylenetetrahydrofolate reductase): score 0.30; CTD; 1 papers
- ADIPOQ (adiponectin, C1Q and collagen domain containing): score 0.30; CTD; 1 papers

Disease: Coronary Restenosis
UMLS: C0948480
